Compound: P88
Species: Homo sapiens
Database: Probes & Drugs

Targets (4):
- HTR2A (5-hydroxytryptamine receptor 2A): biochemical pActivity 7.66
- HTR2B (5-hydroxytryptamine receptor 2B): biochemical pActivity 7.66
- DRD2 (dopamine receptor D2): biochemical pActivity 6.14
- HTR2C (5-hydroxytryptamine receptor 2C): biochemical pActivity 7.66
